# PMC10073109-41467 2023 36967 MOESM4 ESM.xlsx-VENN-down-ChIP

Organism: Homo sapiens
Source: Enrichr library Rummagene signatures
Set type: gene sets mined from supplementary tables of open-access papers
Resource: https://rummagene.com/

Labelled down (708):
FGF1, ITPRID2, AAGAB, DOCK1, FOXF2, RNF157, BMAL1, MRPL16, GINS3, TMEM167A, RPS9, ACSF2, CMSS1, ACTBL2, TBL1XR1, RCBTB2, SKIL, GRIK3, DCN, MMADHC, KIAA1549, BACH2, SMPD1, TAX1BP1, SH3PXD2A,
TBX3, ITGA4, HDAC9, KRR1, RPS6KA1, ARRDC4, PCM1, SEMA6B, PHB1, TAFA5, ZNF217, MYL12B, ZNF76, ARID5B, METAP1D, PKP4, RPL34, CYRIA, PPP2CA, TRIT1, TMEM67, RPS14, NID1, GEM, SULF2,
LDLRAD4, B3GALT1, DLX2, PDCD4, PCDH1, BABAM2, ALK, SLC7A8, TARBP1, AGBL1, KAZN, MTX2, ITGB1, SERPINE2, TPM1, MEF2C, MGME1, OLA1, SLC35F1, GLI3, HMGA2, PHF6, QKI, FDFT1, TGFBR2,
RASA2, UBE2E3, SLC18A1, STYXL1, ZDHHC23, SAYSD1, GOLPH3, CASD1, TMEM178B, SHROOM4, TRIM67, CPN1, UNC5C, ARHGAP6, TRPM3, ZNF277, LYRM4, COBLL1, SUGCT, COLGALT2, NAA38, APBB1, RYBP, WARS2, RAPGEF4,
KCNN4, RGS3, NACA, CHCHD10, BTBD3, PEX2, EPC2, RBKS, EXTL1, TSEN2, SESN3, TCF4, MEIS2, PGM2, MPZ, LMO4, PCLO, DGUOK, FGFR1, STK24, JAK3, ECHS1, ATP6V1C2, SLC12A7, HIVEP3,
TSHZ3, YPEL2, NREP, RXRG, TOMM7, NTPCR, ETFA, HBP1, ITGB3, PHYHIPL, DARS1, NFATC2, ADAM12, CYTL1, CEP85L, COPRS, FGGY, PLXNA2, NR1D2, HMOX2, ETNK2, GADL1, SUCLG1, PDGFRA, NOG,
BMF, DFFA, GPD2, CAPZA1, BMP8B, ATP2B1, GNA12, COTL1, ZHX3, RPL15, TMEM230, SORL1, TATDN1, FBXW2, HS3ST2, SP140, YWHAQ, ABHD14B, RPL22L1, FRMD8, SNTB1, NR3C1, ELFN1, COL22A1, PGBD5,
PDK4, KCNK2, PLCXD3, ALDH1A1, NDUFB2, UQCRFS1, HPDL, ZNF532, ASIC2, PABPC1, KLHDC8B, ASB4, CBLN4, DLC1, RGS2, NCAM1, UCN2, PJA2, SPOCD1, MIMS2, PDGFA, RIPOR2, ARHGAP32, EPHB1, PLXNA4,
SPRED1, SSH1, RPLP0P6, HSPA9, HNMT, LAMA4, KANK2, PABPC3, BZW2, RBMS3, DCPS, LIFR, BCAR3, SMAD6, TWIST1, MYO1B, DUSP22, SEMA3A, PRPS2, MREG, PLAC1, DHRS3, IL16, TRMT9B, SOBP,
NCK2, BCAN, C1QTNF3, SLC20A1, ISM1, IMMP2L, ETV1, SYNPO2, FIGN, FAF1, HDDC2, OGDHL, EVA1A, DIP2C, MMP16, PPM1D, TBX15, NFIL3, CDK17, ANKRD7, DPYSL2, CAT, NEDD9, SCML4, DUSP5,
BIN3, PRKCD, GRIK2, DMAC1, PEG10, KCNMB4, ESD, ROR1, MAMDC2, MYO3B, MAB21L1, ID2, ACSL6, MIMS1, AGMO, NRCAM, HS1BP3, EFR3B, PTPRO, ENC1, NME6, RPLP1, TSC22D1, SPRY4, MTIF3,
HCN2, DLX1, BACH1, NINJ2, RPF1, SRP14, ODC1, RPL37AP8, SOCS3, SNAI2, CHRNA1, ZFP36L2, ZBTB46, TPD52, TNRC6C, PMEPA1, THEM4, PSMD6, NRG3, HECTD2, CCDC167, TMEM250, AKAP6, PKIG, KLF7,
IFITM10, TASP1, HMG20A, BTG1, OPA1, MBP, RND3, ACTR3, MYL12A, LAD1, SGK1, SP140L, TNFRSF1B, VGLL4, GSN, FRMD4A, VSTM4, LDB2, ATP5PO, RAN, RHOU, ADAM19, PTGER4, HOXA5, GALNT9,
PPM1B, FRMD8P1, BMP8A, MGP, AKIRIN1, SPTLC3, CRADD, NUDT4, VPS26C, SLC38A11, PRMT1, RAB14, CC2D2A, WSCD2, CDC42EP4, DCP2, PPP2R5A, SLC39A11, ADAMTS16, MICALL2, RASGEF1C, DLX6, EPB41L4B, CEP63, TAFA3,
GXYLT2, PLXND1, BMP7, MOXD1, GMPR, MDH1B, CTBP2, SNX5, STIM2, MICU1, OXCT1, LRGUK, FBXO7, OVOL2, PKDCC, RUNX2, SFMBT2, CNN3, RSU1, TSPAN1, S100A1, DNAJC1, ST3GAL1, ANO4, TAOK3,
RPL23A, ITM2B, GUCY1A1, WDR26, ANO1, PPP1R12B, FREM1, DCSTAMP, RFTN2, DENND11, IFT88, DGKI, SNRNP25, FZD1, MAP3K1, KDR, VASP, GMDS, CYGB, UQCR11, SFT2D3, LIMK1, SDHB, SLC2A12, TMEM100,
FHL2, TBC1D4, NRIP1, PHACTR2, MAP2, VDAC1, NME1, COL15A1, GAS7, CBLN1, DENND2B, SOX5, IFT81, DDI2, MAP3K5, UQCRC1, COXFA4, FBXL13, CASQ2, RAMACL, VAV3, FXR1, ACSBG1, TBC1D10A, FOXD2,
GABRB3, RPL37A, MECOM, DLGAP1, LCMT1, PDE11A, TWF2, LARP7, TPGS2, MTRES1, MAN1C1, SMIM20, TNFSF15, EGR3, SHC1, SMURF2, CHCHD3, TGFA, ARHGAP5, DHX40, DTX4, TBCA, RAD23B, UBP1, PMPCB,
COL9A1, KLF9, CCNE1, MED8, SERPINB6, PYHIN1, ID4, BCAS1, PCMTD2, SH3KBP1, ARSJ, GHITM, TMEM87B, CAPN5, AP2S1, RPLP0, ASH2L, CEMIP2, ICOS, MLLT3, ENAH, TSN, SNX1, IVNS1ABP, PFDN1,
GFRA2, PTPRZ1, ZNHIT1, RBM3, RPRD1B, ZNF518B, SBDS, NUAK1, A2M, ANO2, CCT6B, SLC8A1, L3MBTL4, DOT1L, IBTK, PLCL1, STARD4, NCKAP5, FRMD6, BBX, NXPH3, GRIK4, LINGO1, PPP3CA, GLDC,
ARHGAP20, CNKSR3, GRB14, CLDN11, THUMPD3, FAM168A, PTPRD, SPRY2, AUH, LITAF, TIMP3, OMA1, GAPDH, DDR1, ARRB1, RHOQ, SERPINA3, RPL31, PREX1, HEY2, SCARB2, MKKS, NRP1, TMEM14A, FYN,
CXXC5, PRRX1, SSBP2, RAMAC, PHLDA3, UQCRFS1P1, PSMB1, EIF4EBP1, DAPK2, NXN, STARD13, NAMPT, LMCD1, ADRB3, IL1R1, ITPK1, RPS28, ATF3, DNASE2B, MEIS1, AFAP1, MYLIP, RAPGEF2, SPECC1, SYN3,
PDYN, NTRK2, SMAD9, LPL, PRCD, AFAP1L2, COL11A2, PHC2, PPP1R1A, MYO1F, AK2, LDLRAP1, MAG, IL12RB2, CDH6, CHST2, FADD, NAP1L1, CCDC148, VCAN, FCRLA, NKX3-1, BRAF, ZNF106, ADO,
COL12A1, HIBADH, PSD3, ACP5, DNAI1, DAAM2, MDH2, SEL1L3, RAVER2, CD320, IFT57, AASDHPPT, MNDA, COPZ1, GADD45B, PIK3R1, KITLG, PLK2, XYLT1, NLRP3, S1PR2, HOXD8, RPS12, RAB31, LCORL,
NME7, GPC3, DNAH14, STMP1, METTL9, ACAA2, SCN3A, UGDH, EGLN3, ADSS2, RGL1, KCTD18, MRPS6, RNF135, NAV1, KCNMA1, HSDL2, HDAC1, S100B, ANKS1A, SSPN, MAF, MEGF10, ZNF365, FAM135B,
EIF4A3, MTUS1, SH2B3, ALDH1A3, GSDMC, COL6A1, ACYP2, RPL38, PPP4R2, PXN, TBXA2R, PELI2, PTN, WDR19, ATP6V1E2, SASH1, PHLDB2, LIN28B, PTPN12, WWTR1, DUSP10, MAT2B, GRAMD4, TUBB2B, AFF2,
MRPS9, PCOLCE2, SAMD11, NCEH1, KLF10, NENF, SMARCD2, RARB, PRKD1, TENT5C, SLC25A5, AP1S2, PKHD1, AKAP10, PRICKLE2, IER3, MYOZ2, SALL1, SOX2, RHOB, CSRP1, TMEM98, COMMD9, SCCPDH, NR5A2,
FOXO1, RPS24, ARSI, RAB9B, EGFLAM, RAB34, MEF2A, ATP5MC3, SORCS1, EPS15, TTC12, EEF1B2, RPL27A, RALB, PSMF1, AGBL4, PPIC, SPRY1, BMPER, ARHGAP42, SYNE3, FUT8, CLIC1, CLNS1A, CHD1L,
CLMN, BMPR1B, HLA-DMB, B4GALNT3, CDC23, ARHGAP28, LRPPRC, RPP40

Study: PMC10073109
